calcium ion transport from cytosol to endoplasmic reticulum
Drosophila melanogaster, Gene Ontology annotations

The directed movement of calcium ion from cytosol to endoplasmic reticulum.

Identifier: GO:1903515
Parent terms: is a cytosol to endoplasmic reticulum transport; is a calcium ion transmembrane transport
Aspect: biological process
Evidence codes: IDA direct assay; IMP mutant phenotype

Genes annotated directly (2):
- SERCA (Sarco/endoplasmic reticulum Ca(2+)-ATPase): involved in, IDA PMID:24807223; IMP PMID:28399403
- SPoCk (Secretory Pathway Calcium atpase): involved in, IMP PMID:16609144
